# mitochondrial complex III deficiency

Organism: Rattus norvegicus
Source: Rat Genome Database disease ontology annotations
Evidence codes: ISO sequence orthology

A mitochondrial metabolism disease characterized by impaired function of one or more of the proteins making up the mitochondrial respiratory chain complex III.

Genes annotated directly (1):
- Bcs1l (BCS1 ubiquinol-cytochrome c reductase complex chaperone): ISO from ClinVar PMID:17314340

Further genes annotated to more specific terms (11):
- Arid1b (AT-rich interaction domain 1B)
- Cyc1 (cytochrome c-1)
- Lyrm7 (LYR motif containing 7)
- Ryr1 (ryanodine receptor 1)
- Ttc19 (tetratricopeptide repeat domain 19)
- Uqcc2 (ubiquinol-cytochrome c reductase complex assembly factor 2)
- Uqcc3 (ubiquinol-cytochrome c reductase complex assembly factor 3)
- Uqcrb (ubiquinol-cytochrome c reductase binding protein)
- Uqcrc2 (ubiquinol cytochrome c reductase core protein 2)
- Uqcrfs1 (ubiquinol-cytochrome c reductase, Rieske iron-sulfur polypeptide 1)
- Uqcrq (ubiquinol-cytochrome c reductase, complex III subunit VII)

Identifier: DOID:0111139
Parent terms: is a mitochondrial metabolism disease
Child terms with annotated genes: mitochondrial complex III deficiency nuclear type 2 (1); mitochondrial complex III deficiency nuclear type 1 (11); mitochondrial complex III deficiency nuclear type 3 (1); mitochondrial complex III deficiency nuclear type 4 (1); mitochondrial complex III deficiency nuclear type 5 (1); mitochondrial complex III deficiency nuclear type 6 (1); mitochondrial complex III deficiency nuclear type 7 (1); mitochondrial complex III deficiency nuclear type 8 (1); mitochondrial complex III deficiency nuclear type 9 (1); Mitochondrial Complex III Deficiency Nuclear Type 10 (1)
